# inositol monophosphate 3-phosphatase activity

Organism: Macaca mulatta
Source: Gene Ontology annotations
Aspect: molecular function
Evidence codes: IEA electronic annotation

Catalysis of the reaction: 1D-myo-inositol 3-phosphate + H2O = myo-inositol + phosphate.

Genes annotated directly (2):
- IMPA1 (inositol monophosphatase 1): enables, IEA
- IMPA2 (inositol monophosphatase 2): enables, IEA

Identifier: GO:0052832
Parent terms: is a inositol monophosphate phosphatase activity
